Organism: Homo sapiens
Source: Enrichr library Reactome 2022
Set type: genes taking part in a curated pathway
Resource: https://reactome.org/download-data

Genes (112):
RAB3GAP2, KIF18B, PLA2G4A, KIF5C, KIF2A, SURF4, KIF13B, ACTR1A, KIF18A, PAFAH1B3, ARFGAP1, KIF3B, DYNC1I1, ACTR10, CAPZB, COPG1, KIF15, KDELR2, DCTN6, NBAS, RAB18, COPA, ZW10, AGPAT3, KIF4A,
KIF21A, KIF26B, KLC1, COPZ2, RACGAP1, KIF3A, DYNLL1, TMED3, COPG2, KIF2B, KIF20B, KIF22, DCTN1, KIFAP3, PAFAH1B1, RAB6A, BICD1, DYNC1H1, TMED2, SEC22B, DCTN2, KIF2C, KIF1B, KIF5B, DYNLL2,
ARF5, BICD2, ARF3, CAPZA1, GALNT2, ARFGAP3, UBE2Z, DYNC1LI1, COPZ1, RAB3GAP1, KLC4, PAFAH1B2, NAPSA, PTGES2, CENPE, DYNC1I2, CAPZA3, KIF3C, KIF4B, RINT1, RAB6B, TMED9, KIF12, ARF4, KIF27,
GALNT1, KIF5A, BNIP1, KIF1C, DYNC1LI2, COPE, COPB2, KDELR3, KIF21B, KIF9, KIF20A, DCTN4, CAPZA2, TMED7, PLA2G6, COPB1, KIF26A, KIF19, KIF16B, KIF11, STX18, ARFGAP2, ARCN1, KIF25, KIF1A,
NSF, KIFC2, KIF6, KDELR1, DCTN3, KIFC1, KIF23, RAB1A, KLC3, DCTN5, RAB1B, NAPG

Gene set: Golgi-to-ER Retrograde Transport R-HSA-8856688
